Organism: Mus musculus
Source: Mouse Genome Informatics, Mammalian Phenotype annotations of single-gene genotypes

Genes whose perturbation gives this phenotype (1):
- Pdgfra (platelet derived growth factor receptor, alpha polypeptide): Pdgfra<tm2Sor>/Pdgfra<tm2Sor> PMID:9226440; Pdgfra<tm1Sor>/Pdgfra<tm1Sor> PMID:9226440

Phenotype: acromion hypoplasia
decrease in the number of normal cells in normal arrangement in the acromion, typically resulting in decreased size
Identifier: MP:0030834
Synonyms: acromial process hypoplasia; acromion process hypoplasia; hypoplastic acromial process; hypoplastic acromion; hypoplastic acromion process
Parent terms: is a small acromion
